mouth disease
Homo sapiens, DISEASES (Jensen lab), knowledge channel; confidence from 1 to 5

A gastrointestinal system disease that is located in the mouth.

Identifier: DOID:403
Synonyms: mouth diseases
Parent terms: is a sensory system disease; is a gastrointestinal system disease; is a Stomatognathic Diseases
Child terms with annotated genes: salivary gland disease (1); tooth disease (50); Behcet's disease (3); periodontal disease (1); Mouth Abnormalities (13); lip disease (13); stomatitis (1)

Genes annotated directly: confidence 5, MedlinePlus | confidence 4, UniProtKB-KW (18):
AMBN, MMP20, WDR72, SACK1H, FAM20A, KLK4, DLX3, AMELX, ENAM, LAMB3, SLC24A4, GPR68, SP6, ITGB6, AMTN, RELT, ACP4, ODAPH

Genes annotated directly: confidence 4, UniProtKB-KW (7):
CNNM4 LTBP3 PEX1 PEX6 ROGDI SLC10A7 SLC13A5

Genes annotated directly: confidence 5, MedlinePlus (7):
- LAMC2 (laminin subunit gamma 2)
- KLF14 (KLF transcription factor 14)
- DSPP (dentin sialophosphoprotein)
- ARHGAP6 (Rho GTPase activating protein 6)
- COL7A1 (collagen type VII alpha 1 chain)
- COL17A1 (collagen type XVII alpha 1 chain)
- LAMA3 (laminin subunit alpha 3)

Further genes annotated to more specific terms (33):
- ABCB7 (ATP binding cassette subfamily B member 7)
- ANKRD11 (ankyrin repeat domain 11)
- B3GLCT (beta 3-glucosyltransferase)
- CDH1 (cadherin 1)
- COL2A1 (collagen type II alpha 1 chain)
- CTNND1 (catenin delta 1)
- EDA (ectodysplasin A)
- EDAR (ectodysplasin A receptor)
- EDARADD (EDAR associated via death domain)
- EVC (EvC ciliary complex subunit 1)
- EVC2 (EvC ciliary complex subunit 2)
- FERMT1 (FERM domain containing kindlin 1)
- FGF10 (fibroblast growth factor 10)
- FGFR2 (fibroblast growth factor receptor 2)
- FGFR3 (fibroblast growth factor receptor 3)
- FLNB (filamin B)
- GJA1 (gap junction protein alpha 1)
- GRHL3 (grainyhead like transcription factor 3)
- HLA-B (major histocompatibility complex, class I, B)
- HSPG2 (heparan sulfate proteoglycan 2)
- IKBKG (inhibitor of nuclear factor kappa B kinase regulatory subunit gamma)
- IRF6 (interferon regulatory factor 6)
- MID1 (midline 1)
- NFKBIA (NFKB inhibitor alpha)
- POLR3A (RNA polymerase III subunit A)
- POLR3B (RNA polymerase III subunit B)
- SAA1 (serum amyloid A1)
- SAA2 (serum amyloid A2)
- SPECC1L (sperm antigen with calponin homology and coiled-coil domains 1 like)
- STAC3 (SH3 and cysteine rich domain 3)
- TP63 (tumor protein p63)
- TTR (transthyretin)
- WNT10A (Wnt family member 10A)
